GSX1 (Homo sapiens): relations recorded in curated interaction databases

GSX1 interacts with AK4 (BioGRID) [PMID 33961781]; APOO (BioGRID) [PMID 33961781]; BCS1L (BioGRID) [PMID 33961781]; BID (BioGRID) [PMID 33961781]; BLVRB (BioGRID) [PMID 33961781]; CCDC51 (BioGRID) [PMID 33961781]; CDCA3 (BioGRID) [PMID 33961781]; CHMP3 (BioGRID) [PMID 33961781]; CRABP2 (BioGRID) [PMID 33961781]; CYB5R3 (BioGRID) [PMID 33961781]; DCUN1D5 (BioGRID) [PMID 33961781]; DERA (BioGRID) [PMID 33961781]; DHRS4 (BioGRID) [PMID 33961781]; DUSP3 (BioGRID) [PMID 33961781]; EEF1A2 (BioGRID) [PMID 33961781]; EFHD2 (BioGRID) [PMID 33961781]; FEN1 (BioGRID) [PMID 33961781]; HIBCH (BioGRID) [PMID 33961781]; HSBP1 (BioGRID) [PMID 33961781]; KRTAP19-7 (IntAct/BioGRID) [PMID 32296183]; LETM1 (BioGRID) [PMID 33961781]; LYPLA1 (BioGRID) [PMID 33961781]; MCTS1 (BioGRID) [PMID 33961781]; NAA50 (BioGRID) [PMID 33961781]; NCS1 (BioGRID) [PMID 33961781].
GSX1 interacts with NDUFAF2 (BioGRID) [PMID 33961781]; NDUFAF7 (BioGRID) [PMID 33961781]; NRN1 (BioGRID) [PMID 33961781]; NUP35 (BioGRID) [PMID 33961781]; PDCD10 (BioGRID) [PMID 33961781]; PLS1 (BioGRID) [PMID 33961781]; PMVK (BioGRID) [PMID 33961781]; PPID (BioGRID) [PMID 33961781]; PSMG4 (BioGRID) [PMID 33961781]; PTRHD1 (BioGRID) [PMID 33961781]; PYM1 (BioGRID) [PMID 33961781]; RPRD1B (BioGRID) [PMID 33961781]; S100A13 (BioGRID) [PMID 33961781]; SAR1B (BioGRID) [PMID 33961781]; SBDS (BioGRID) [PMID 33961781]; SNF8 (BioGRID) [PMID 33961781]; STXBP2 (BioGRID) [PMID 33961781]; TIGAR (BioGRID) [PMID 33961781]; VAMP3 (BioGRID) [PMID 33961781]; YKT6 (BioGRID) [PMID 33961781]; ZMPSTE24 (BioGRID) [PMID 33961781].